Gene list: gynoecium
Species: Homo sapiens
Database: Harmonizome dataset TISSUES Text-mining Tissue Protein Expression Evidence Scores
Description: The female reproductive organs of a flower; the pistil or pistils considered as a group. (BRENDA Tissue and Enzyme Source Ontology, BTO_0001733)
Set type: tissue
Association: protein-tissue associations from automated text-mining of biomedical literature
Measurement: association by text-mining

Genes (587):
MASP1, MASP2, SIGLEC10, CRLF1, INS, GUSB, AGPS, CRYGD, COG2, RNASET2, GZMK, ACE, BOLL, SPARC, APOB, BSN, HCCAT5, CUL1, SP140, RNASEH2A, ALPG, ALPL, ALPP, CD4, ACSL1,
LEP, ALB, MCRIP2, ATP12A, ATP4A, CRP, BGLAP, PIGY, FOXJ2, SS18L1, MSMB, SELP, MATK, GSTM1, IBSP, MYB, FYTTD1, ERAS, BMP2, PTH, CDSN, SKP1, COL6A5, MGAM, DRD4,
CORO1A, MPIG6B, GGT1, ARMC1, SNTN, FHL1, METTL13, TFCP2, GSTT4, MAPK1IP1L, GSTT1, APOA1, TTI1, CDC42EP2, WDFY2, PRAMEF10, TYR, EED, PDLIM2, SOD2, PAM16, AXIN2, IGF1, RSPH1, MOCS2,
MTHFR, DNAJC16, BRCA1, FLAD1, F2, PRKACG, NUDT11, TRBC1, SLC6A4, IQUB, LXN, DHX9, SHBG, DHH, TENT4A, FBXO38, KLK15, MDH1, LAX1, RBX1, GHRL, CDIPT, F7, MBD1, CROCC,
APOE, FN1, SPP1, TSPO, ZFP62, GLRXP3, ADH1B, TNFRSF4, TXN, PON1, FBF1, ADH1A, ACP3, SAMD4B, STIL, BMP2K, TAP2, LST1, GSTA2, CSN1S1, OR4F29, ISM2, F3, SPEG, ACAN,
ELN, OPRK1, GSTT2, GGT2P, LAP3, XYLT2, GSTA3, ADRB3, JAG2, POMC, GSTA4, LRATD2, GSTT2B, RCN1, HTR2A, GALP, XRCC1, GSTA1, LPL, MDH2, CAT, TNF, IVD, PLAGL2, NBPF8,
ETV3, MS4A2, MICA, HBA2, NTAN1, ALDH2, SIPA1, SYNRG, KERA, ASPSCR1, CYP1A1, GPX1, PRKAB2, PDSS1, HBA1, PPARG, MEST, HAS1, CDC42EP5, PCP2, ALG6, TRPC4AP, ACO1, TK2, SSBP3,
MNX1, GSR, FBL, FTO, UNC50, PLG, DRD2, PPME1, MCAT, PLEKHO1, PRSS21, PNLIP, RPS19, SLC6A16, FLNA, CFD, TOP3A, ACAP3, LPA, CETP, LDLRAP1, GOLPH3, FBP1, LSM4, VWF,
CHD1L, GPR15, MT-ATP8, SIAE, GPX5, IL31RA, GPX4, HPN, BBS2, VAT1, YJU2B, C2CD4B, AGGF1, CLNK, PFN2, FGD1, IMPACT, IL6, MMP2, COL1A1, TRAPPC2, ANAPC4, AARS1, NOVA2, NSA2,
NCR3, SLC6A9, GSTP1, SLC6A3, MFF, WNT10A, KCNT1, NDUFS7, REXO1L1P, CNNM2, CTU2, SLC6A5, OSBPL3, SIX2, RPL14, SERPINE1, LMF1, RUNX2, GOT1, CAPN15, FBLL1, MMP9, FAIM, LIPF, TGFB3,
MAD2L2, SLC25A16, SHD, ELP1, TMEM200C, TMEM200A, TAMALIN, PPT1, PSMD13, RPS19BP1, PARP1, PPARA, DACT3, DCLK3, BUB1B, SLC6A18, PTBP2, NPS, BDNF, PADI3, IFI35, TPRG1L, PFN4, TNC, ANKK1,
CDH1, SIK1, HLA-DMA, TGM1, FAU, RFXANK, TNRC6A, CYP2E1, CASQ1, SULT2A1, HFM1, SCP2, KRAS, VEGFA, LYVE1, COX7A1, LYZ, SCX, TCF7L2, CRH, SAE1, GOT2, SLC36A4, STYK1, CYFIP1,
AGXT2, LMTK2, GNAS, SLC6A17, MTDH, SNRPD2, MARS1, PTMS, KLK3, SPIC, HRAS, REN, MATN4, TTN, PRODH, SERTAD1, SLC6A12, IL1B, GABPA, GPRC5B, RETN, ZNF675, RPL8, ESR1, PFN1,
ARHGAP21, SLC25A29, GLYATL1, ELK3, SLC6A13, ISM1, GSTO2, NF1, MAGEA9B, MAGEA9, NGF, PTGS2, CLEC4D, VDR, MTR, DGKQ, SERPINB1, HLCS, HMGCR, EDF1, SERPINF2, STRC, STRCP1, GPR139, ASRGL1,
MMD, CMPK1, CTSC, NLRP12, SFTPB, DNTT, NBPF10, KLHL27, EBF1, NDUFA1, SEC62, PAF1, TAS1R2, GFER, EIF5A, CLPX, FGF2, F9, ATE1, GJB4, C1S, TNFRSF11B, ZNHIT2, IGSF6, AHSG,
MED28, PRG2, DNAH8, ELF2, NADK, SOX9, HMGA1, ACCS, MEMO1, ERCC2, PMVK, SENP6, BRD3, FSCN1, FTL, DERA, LPXN, PNPLA2, CHRM3, SH3RF1, NDUFS4, LGMN, SLC27A5, FTH1, ENG,
DEFA4, GARS1, CPVL, SUMO4, PRRC2A, TCHH, SAR1B, NDE1, NTSR1, NDUFB9, LBR, MATN3, FETUB, XPO5, SPTBN4, NPFFR2, ADAMTS2, EMC3, FOS, CER1, ZBTB17, SLITRK1, DPP4, BMP7, KCNK2,
SPOP, ADAR, RPAP3, ARHGEF25, OGG1, GLIS3, CALM1, PEG10, PPAN, AGL, PIGG, WIPF2, RRM2, CCK, DEFA1B, SLC6A14, CD274, PIKFYVE, ABR, RPL7A, TMX1, RER1, C1orf174, MTM1, LSS,
QRFPR, RORA, CYP4A22, NOS3, PAPSS2, CARTPT, APOC2, DEFA1, ZAN, INSR, ORMDL3, ORM2, CALCA, BSX, CALR, LPP, MIB2, VARS1, NCF2, BBS9, CD177, PGM2, EGLN1, DAND5, SLC3A2,
KRT3, NOTCH1, MMRN1, VEGFC, GPR148, NCF1C, ALDH18A1, NCF1, ACTC1, FERMT3, XYLT1, PITX1, DGKA, CASP14, NUP153, ARL6IP5, FNDC3A, TLN1, MALL, ADK, MACF1, LDB1, CDT1, PCNA, CYP4B1,
ANGPT1, STK10, HDAC8, DCN, CD44, COX5B, CLNS1A, DDX53, SLC6A20, F10, CAPNS1, CHRNA7, COL3A1, SLC6A15, ZBTB32, RPL32, HES4, LIPA, SLC6A11, BTC, PARVA, COPS2, GYG1, SPIB, TEAD2,
HPX, SLC6A8, APOC1, MAPK7, MYL3, CHIA, NID1, GPR17, BIN1, CIRBP, SLC25A3, TCEA1, NRXN1, ZNF77, RBBP9, SATB2, IGHE, C12orf57, IGHA1, HTR3B, NOTO, PDE5A, MLX, ADH6, SPA17,
CNOT8, NUDT1, EGR3, ITPR1, DEGS1, MID2, RAB6B, GLYAT, HOXA2, SPTBN1, IGF2BP2, SUMF2, LUM, UCP1, DERL1, DNAJC5, NRAS, SLC6A19, SETX, IL4I1, RNH1, AGXT, TMEM54, CRY2, SMTNL1,
HMGCS1, BNC1, IAPP, LY96, GDF2, KCNK6, UGCG, TGS1, ZDHHC23, SERPINC1, ITGB8, TCF7
